Organism: Rattus norvegicus
Source: Alliance of Genome Resources disease annotations
Evidence codes: IEA electronic annotation

Associated genes (2):
- Dicer1 (dicer 1 ribonuclease III): implicated via orthology, IEA based on DICER1 (Hsa)
- Slc22a18 (solute carrier family 22, member 18): implicated via orthology, IEA based on SLC67A1 (Hsa)

Disease: embryonal rhabdomyosarcoma
A rhabdomyosarcoma wherein the mesenchymally-derived malignant cells resemble the primitive developing skeletal muscle of the embryo; it occurs most often in the head and neck area or in the genital or urinary organs.
Identifier: DOID:3246
Parent terms: is a rhabdomyosarcoma; is a embryonal carcinoma
